arachidonate omega-hydroxylase activity
Mus musculus, Gene Ontology annotations

Catalysis of the reaction: (5Z,8Z,11Z,14Z)-eicosatetraenoate + O2 + reduced [NADPH--hemoprotein reductase] = 20-hydroxy-(5Z,8Z,11Z,14Z)-eicosatetraenoate + H+ + H2O + oxidized [NADPH--hemoprotein reductase]. (5Z,8Z,11Z,14Z)-icosatetraenoic acid is also known as arachidonic acid is also and 20-hydroxy-(5Z,8Z,11Z,14Z)-eicosatetraenoate as 20-HETE.

Identifier: GO:0052869
Synonyms: arachidonic acid omega-hydroxylase activity; arachidonic acid:oxygen 1-oxidoreductase activity
Parent terms: is a oxidoreductase activity, acting on paired donors, with incorporation or reduction of molecular oxygen, reduced flavin or flavoprotein as one donor, and incorporation of one atom of oxygen
Aspect: molecular function
Evidence codes: IDA direct assay; IEA electronic annotation; ISO sequence orthology; ISS sequence or structural similarity

Genes annotated directly (4):
- Cyp2u1 (cytochrome P450, family 2, subfamily u, polypeptide 1): enables, ISS; IEA; ISO
- Cyp4a10 (cytochrome P450, family 4, subfamily a, polypeptide 10): enables, ISS; ISO; IEA
- Cyp4a12a (cytochrome P450, family 4, subfamily a, polypeptide 12a): enables, IDA PMID:17112342; ISO; IEA
- Cyp4a12b (cytochrome P450, family 4, subfamily a, polypeptide 12B): enables, IDA PMID:17112342; ISO; IEA

Genes annotated directly: enables, ISO (11):
Cyp4a29, Cyp4a30b, Hmox1, Cyp4f15, Cyp4f14, Cyp4a32, Cyp4a31, Cyp4a14, Cyp4f40, Ahr, Cyp4f18
